Organism: Homo sapiens
Source: Orphanet rare diseases and associated genes

Associated genes (1):
- NOG (noggin): disease-causing germline mutation(s), PMID:12089654

Disease: Stapes ankylosis with broad thumbs and toes
Stapes ankylosis with broad thumbs and toes is a very rare genetic bone disorder characterized by ankylosis of stapes, broad thumbs and halluces, conductive hearing loss and hyperopia.
Identifier: ORPHA:140917
Parent terms: is a Rare syndromic genetic deafness
